Set: 15297395-Table2
Species: Homo sapiens
Database: Harmonizome dataset GeneSigDB Published Gene Signatures
Study: PMID:15297395
Link: http://genesigdb.org/genesigdb/signaturedetail.jsp?signatureId=15297395-Table2
Set type: PubMedID
Association: gene-PubMedID associations by PubMedID of publication reporting gene signature
Measurement: association by data aggregation

Genes (40):
ABT1 ATIC CCNB1 CCND2 CD180 CD83 CENPF CHEK1 CLDN1 DGAT2 DLGAP5 DYRK3 E2F3 EXO1 EXT1 FZD7 GTF3C4 H2AZ1 ILF2 ITGA7 ITGB4 KIF14 MAD2L1 MMP11 PAICS
PFDN4 RAB21 RALA SDC2 SERPINF2 SLC6A4 SPIB STAR STMN1 TMPO TNFRSF9 TNNT2 TOP2A ZNF230 ZNF281
